# ZNF808 (zinc finger protein 808)

Organism: Homo sapiens
Source: ChEA3 tissue library, hematopoietic
Content: genes co-expressed with the factor in samples of this tissue

Co-expressed genes (300):
RARRES2P11, RP11-313J2.1, MPHOSPH9, RASGEF1B, RP11-801G16.2, EEF1DP3, ASB10, AC096921.2, ZBTB10, AC024937.2, CYP2U1, MICAL2, USP24, EPGN, XXBAC-B444P24.10, ZNF234, ZNF761, ZZZ3, DSE, GART, TRIM24, AVPR1B, RP11-647O20.1, RP4-669P10.19, SHPRH,
RP11-1023L17.1, SMURF2P1, AC009299.5, RP11-453E17.4, GPR171, FNDC9, MRPS18C, MRPL37P1, COL4A3, SNRPGP11, MRPS33P2, RP11-566F5.2, BTF3P12, RP11-130N24.2, AHSA2P, IGHV3OR16-11, RP11-111H13.1, NOL10, CKLF-CMTM1, SGK2, NR1H3, PLAGL1, ZNF211, BTF3P8, SRSF6,
IFT25, RARRES2P4, SDHAP3, RP3-340H11.2, MTATP6P26, NFE2L3P1, FAM76B, PABPC1P3, CCDC175, ZNF30, AF146191.1, RRN3P1, RP11-460N20.4, AMZ1, GOLGA2P5, DND1P1, RPL14P5, DDIAS, TRIM45, MRPL40P1, ANKRD36, NOL11, ZNF514, ARF4P1, SCLT1,
RARRES2P1, EXPH5, ANKRD13C, FXYD6-FXYD2, RP11-751K21.1, UGP2, KLRF2, EEF1B2P3, ZNF620, SPATA31C2, SH3GL1P1, CTC-470C15.1, DTWD1, LRRC1, LRTOMT, RP11-241M13.2, PLPP1, RAB2A, PTPN20, H4C10P, METTL21EP, MXD1, TRMT10B, RP11-724O16.1, RP11-46D6.4,
OSTCP1, DEFB110, UBE3A, H3P36, ZNF383, KCNC4, CLEC2A, C1orf141, LIN54, RP11-700P18.1, CD69, ZNF461, SLC12A1, RP11-597G23.1, TMPRSS11GP, ZNF841, ECD, NDUFS5P1, POLI, GSTA5, RP4-801G22.3, EFR3A, SLC23A1, PRAMEF14, TFB1M,
UIMC1, SLC4A8, RP11-697N18.2, TMTC3, FAM185A, AC007790.4, ZNF274, HMGN2P19, KRABD5, RPSAP36, RP11-438O11.1, RFTN2, CLEC18A, VPS54, CNDP1, SERPINB6, AL365181.1, PAK6, ELOCP33, RP11-700F16.2, NPFFR1, TUBB4AP1, RP11-630D6.1, HMGN2P21, RP11-33A14.3,
PSCA, FBXW10, ACSM6, CH17-124M20.1, CCDC146, ZNF585A, ZMYM2, SLC9B1, SNAP23, CASS4, EXOC4, INSYN2B, CCDC82, CHODL, NDUFB4, ZNF135, MTFR1, DDX24, RP11-455G16.1, PHKG1, URGCP-MRPS24, CARD8, LURAP1, NPB, AP4B1,
PPIAP30, RP11-252O18.3, MTND4P14, TMEM267, RP11-78H18.2, RP11-2I17.1, C2orf69, RPL21P12, RP11-144C15.2, PDE4C, RP11-117N2.2, ALPK1, ZNF329, ASZ1, RP11-229P13.2, CEP70, INKA1, CTD-3145H4.1, KRT8P48, PGBD2, S1PR3, FERP1, C1orf122, SNX18P23, ZNF969P,
RP11-757O6.6, DCTN2, TUBD1, RPS15AP5, RPL17P50, ZFP90, AC092933.4, RP11-428G5.7, C9orf85, EPHX1, MYBPC3, RO60, HAMP, DNAH14, FAM161A, CNTRL, TBC1D7, SLC7A14, DNAJC16, ACBD6, TXK, RAG2, SLC29A4, PEX1, RP11-111M22.2,
ZNF626, MED31, MIOS, RPL21P11, SPTBN1, RP11-56B16.2, NFE2L3, FLT3LG, LINC01347, MARVELD3, RP11-218F4.2, FAAP20, XPOTP1, ONECUT3, PHACTR4, ZNF283, MUC20, LINC03042, EIF2AK2, GTF2IP7, CLBA1, ART4, RPL21P28, HSPA8P4, NREP,
CYP17A1, CTC-543D15.1, SDCCAG8, SUMO4, RPL39P34, PTPRZ1, GPALPP1, E2F3P2, ANGPTL5, GALR1, ISG20L2, SATB1, RP11-619A10.1, CGA, VXN, TCF23, APOD, KRABD4, RAB3D, CFAP74, CTD-2017C7.3, RP11-820K3.3, AC112497.1, ZNF320, LRRC10,
ZNFX1, RBBP4P2, QNG1, SYNPO2L, KCNK3, RP3-339A18.3, GBP5, A1BG, HERC2P8, RP3-455H14.1, CEPT1, ZFR2, UPK3B, CERS4, HERC2P5, OPRM1, LMBR1L, TPCN1, RP11-490K7.4, SLC37A3, VRK2, TIRAP, MBL1P, SCN4A, FNDC5
